# PLAG1 (PLAG1 zinc finger)

Organism: Homo sapiens
Source: ChEA3 tissue library, other lower GI
Content: genes co-expressed with the factor in samples of this tissue

Co-expressed genes (300):
RARB PDE5A FAT4 KCNT2 LRRN3 STOX2 ST6GALNAC3 SEMA3D LIFR PYGO1 CDK6 IL1RAPL1 ZNF518B SOX11 SLITRK6 ATRNL1 FOXP2 FAT3 HFM1 SAMTOR PGAP1 PCDH18 PCDH9 ZNF644 PEG3
ZIK1 PKIA RBMS3 NFU1P2 ZNF804A N4BP2 HMGA2 CAND1 SH3GL3 CCDC88A ANKRD50 GAS2 KITLG GAB1 KIAA0408 KLF12 TMEM178B ZEB2 RP6-60B16.1 NDUFB4P2 ACVR2B RP11-292B8.2 ASCL1 LRRTM3 LDHAL6DP
EML5 CNTNAP2 SEPTIN14P12 POU2F1 SLC5A7 ZDBF2 RBM17P3 ZNF235 SP4 MPDZ ARHGAP5 SNRPGP12 ADGRL3 RP11-648L3.1 CNTN6 ZGRF1 GAS2L3 MAP2 PPIP5K2 MIB1 NRXN1 ATF7IP RLF HNRNPA1P29 NEXMIF
RPL17P19 TMOD2 PPP1R12A ZNF229 PHF3 ZNF678 KCNH7 RIF1 NRK RALGPS2 CTB-56J15.1 RO60 NECTIN3 CADM2 NCAM2 CDK14 DNAJA1P4 ATP7A CNTNAP3B TMEFF2 TET1 RP13-395E19.4 ZZZ3 TBL1XR1 HECTD2
CTD-2265D6.2 KLHL4 SKP2 APC MTRNR2L11 RTTN MTND6P32 RP11-777B9.1 TNPO1 ZNF148 ANOS1 RP11-673D15.8 ZFP1 PTBP2 SGO1P1 SMAD5 TEX15 WNK3 CAMK4 SMARCAD1 TMPO RBM17P2 TUSC3 DCAF16 PTPRD
INPP5F FBN2 RPS3AP42 ADGRL2 IL1RAPL2 CLASP2 RP11-479F13.1 ZNF658 ASPM VEZF1 RP11-160H12.3 SLITRK2 RPS15AP3 SEMA3C NUDT4 HCFC2 HS6ST2 ZNF300P1 ZNF112 ZBTB37 GABRB2 RAD21 DCP2 ZFR KLHL15
RP11-311B14.1 HS3ST5 PDE3B ARL5B ARHGAP19 KNTC1 LRP6 DZIP3 VN1R76P SENP6 RP11-491H9.3 RBL1 SNX13 MYO1B FUBP1 UBE3A TOGARAM1 CTNNA3 PKN2 EDIL3 RP11-556O9.3 KNL1 ZNF521 MATR3 PRSS35
ARHGAP28 ZNF484 ACAP2 BRIP1 RCBTB2 INTS6L THAP12 CHD9 ADD3 ZNF354C ROBO2 ARID2 SYDE2 RP11-466H18.1 BRCA2 OGN DICER1 HADHAP1 CASD1 HDAC1P1 RP11-536C10.3 RP11-263K4.1 PHACTR2P1 ZFHX4 GLYATL1P2
TAS2R31 FRS2 GPC6 MBOAT2 PTPRZ1 MEIS2 ZNF627 PTAR1 MAP2K4 ANKMY2 PANK3 MED23 ZNF711 ZNF594 RAP2A MAPK10 ZNF227 RBM12 ASF1A KIF20B ZNF776 FIGNL1 BRWD3 STAG1 PDE1C
ZNF354B SACS BMPR1A GPAM SULT1E1 CACHD1 AQR TOPBP1 ARL5A PHACTR2 SSBP2 KIF18A PTGER3 LNPK MSH6 DLG2 LEMD3 RBPJ ZNF33B GNB4 CNOT7 ZFP30 NUP155 EEIG2 AC019070.1
LRRC17 WDR74 ZNF12 DUTP2 LIN7C BNC1 NLGN1 RICTOR DRP2 RP11-753G20.2 CENPI SP3 FAUP2 DNA2 ZNF697 USP28 LNPEP TMPRSS11A SPRED1 SMAD4 EIF4B MBNL3 RANP2 G2E3 TMEM64
ELAVL4 MAP1LC3P NEDD1 EPM2AIP1 ADGRB3 TENM1 NHLRC2 ZNF334 PIAS1 ZBTB44 ARHGAP12 NPAT PATE3 NSD3 RAD51AP2 ZMYM1 EIF3E SEMA3A SPAST ZBTB41 AC005307.3 RP11-209D20.2 SOCS6 TRIM24 SEPTIN7
